Organism: Drosophila melanogaster
Source: Gene Ontology annotations
Aspect: biological process
Evidence codes: IMP mutant phenotype

Genes annotated directly (1):
- brat (brain tumor): involved in, IMP PMID:11807032

Further genes annotated to more specific terms (20):
CG42588, CG7099, CG8950, l(2)37Cd, Polr1A, Polr1B, Polr1C, Polr1D, Polr1E, Polr1F, Polr1H, Polr2E, Polr2F, Polr2H, Polr2K, Polr2L, TAF1B, TAF1C-like, Tif-IA, udd

GO term: rRNA transcription
The synthesis of ribosomal RNA (rRNA), any RNA that forms part of the ribosomal structure, from a DNA template.
Identifier: GO:0009303
Parent terms: is a DNA-templated transcription; is a rRNA metabolic process
Child terms with annotated genes: nucleolar large rRNA transcription by RNA polymerase I (16); 5S class rRNA transcription by RNA polymerase III (4)
